Organism: Homo sapiens
Source: Enrichr library lncHUB lncRNA Co-Expression
Set type: genes whose expression correlates most with the named gene across public RNA-seq samples
Resource: https://amp.pharm.mssm.edu/lnchub/

Genes (100):
- PCDHGA9 (protocadherin gamma subfamily A, 9)
- NOVA2 (NOVA alternative splicing regulator 2)
- GABARAPL2 (GABA type A receptor associated protein like 2)
- PCDHGB5 (protocadherin gamma subfamily B, 5)
- CNRIP1 (cannabinoid receptor interacting protein 1)
- DDX25 (DEAD-box helicase 25)
- DCLK2 (doublecortin like kinase 2)
- ZNF821 (zinc finger protein 821)
- PCDHGA10 (protocadherin gamma subfamily A, 10)
- PCDHGB1 (protocadherin gamma subfamily B, 1)
- APC2 (APC regulator of Wnt signaling pathway 2)
- ASTN1 (astrotactin 1)
- BAALC (BAALC binder of MAP3K1 and KLF4)
- SYT11 (synaptotagmin 11)
- POU6F1 (POU class 6 homeobox 1)
- NCAM1 (neural cell adhesion molecule 1)
- NAP1L3 (nucleosome assembly protein 1 like 3)
- APBA2 (amyloid beta precursor protein binding family A member 2)
- SCD5 (stearoyl-CoA desaturase 5)
- PCDHGB4 (protocadherin gamma subfamily B, 4)
- RFTN2 (raftlin family member 2)
- PCDHGA6 (protocadherin gamma subfamily A, 6)
- OLIG2 (oligodendrocyte transcription factor 2)
- FAM181B (family with sequence similarity 181 member B)
- FYN (FYN proto-oncogene, Src family tyrosine kinase)
- THRA (thyroid hormone receptor alpha)
- SCHIP1 (schwannomin interacting protein 1)
- PCDHGA1 (protocadherin gamma subfamily A, 1)
- USP11 (ubiquitin specific peptidase 11)
- HSD11B1L (hydroxysteroid 11-beta dehydrogenase 1 like)
- PCDHGA12 (protocadherin gamma subfamily A, 12)
- PCDHGA11 (protocadherin gamma subfamily A, 11)
- REEP2 (receptor accessory protein 2)
- GPRC5B (G protein-coupled receptor class C group 5 member B)
- PURG (purine rich element binding protein G)
- SMIM45 (small integral membrane protein 45)
- CRMP1 (collapsin response mediator protein 1)
- CMTM5 (CKLF like MARVEL transmembrane domain containing 5)
- DNAJC18 (DnaJ heat shock protein family (Hsp40) member C18)
- PCDHGA5 (protocadherin gamma subfamily A, 5)
- CSPG5 (chondroitin sulfate proteoglycan 5)
- PCDHGA3 (protocadherin gamma subfamily A, 3)
- ACYP2 (acylphosphatase 2)
- PCDHGA2 (protocadherin gamma subfamily A, 2)
- GNAO1 (G protein subunit alpha o1)
- PEA15 (proliferation and apoptosis adaptor protein 15)
- PIANP (PILR alpha associated neural protein)
- PCDHGC5 (protocadherin gamma subfamily C, 5)
- GPM6B (glycoprotein M6B)
- KCNJ10 (potassium inwardly rectifying channel subfamily J member 10)
- ZCCHC18 (zinc finger CCHC-type containing 18)
- GPR173 (G protein-coupled receptor 173)
- MIR9-1HG (MIR9-1 host gene)
- RUFY3 (RUN and FYVE domain containing 3)
- PCDHGA4 (protocadherin gamma subfamily A, 4)
- PCDHGB6 (protocadherin gamma subfamily B, 6)
- TCEAL2 (transcription elongation factor A like 2)
- FEZ1 (fasciculation and elongation protein zeta 1)
- B3GAT1 (beta-1,3-glucuronyltransferase 1)
- GAREM2 (GRB2 associated regulator of MAPK1 subtype 2)
- CASTOR3P (CASTOR family member 3, pseudogene)
- APBB1 (amyloid beta precursor protein binding family B member 1)
- PDZD4 (PDZ domain containing 4)
- PCDHGC4 (protocadherin gamma subfamily C, 4)
- NRXN2 (neurexin 2)
- PPP2R2B (protein phosphatase 2 regulatory subunit Bbeta)
- PCDHGC3 (protocadherin gamma subfamily C, 3)
- NKAIN4 (sodium/potassium transporting ATPase interacting 4)
- RAB41 (RAB41, member RAS oncogene family)
- ZNF853 (zinc finger protein 853)
- NLGN3 (neuroligin 3)
- ZNF843 (zinc finger protein 843)
- COA5 (cytochrome c oxidase assembly factor 5)
- PCDHGB2 (protocadherin gamma subfamily B, 2)
- PCDHGA8 (protocadherin gamma subfamily A, 8)
- GNL1 (G protein nucleolar 1)
- LHFPL4 (LHFPL tetraspan subfamily member 4)
- PCDHGB7 (protocadherin gamma subfamily B, 7)
- CDKL3 (cyclin dependent kinase like 3)
- GPM6A (glycoprotein M6A)
- RND2 (Rho family GTPase 2)
- FAM229B (family with sequence similarity 229 member B)
- SERP2 (stress associated endoplasmic reticulum protein family member 2)
- CACNG7 (calcium voltage-gated channel auxiliary subunit gamma 7)
- TSC22D4 (TSC22 domain family member 4)
- GDI1 (GDP dissociation inhibitor 1)
- GPR162 (G protein-coupled receptor 162)
- ATAT1 (alpha tubulin acetyltransferase 1)
- PHYHIPL (phytanoyl-CoA 2-hydroxylase interacting protein like)
- NIM1K (NIM1 serine/threonine protein kinase)
- PCDHGA7 (protocadherin gamma subfamily A, 7)
- IQCK (IQ motif containing K)
- FXYD6 (FXYD domain containing ion transport regulator 6)
- MAPK8IP1 (mitogen-activated protein kinase 8 interacting protein 1)
- PCDHGB3 (protocadherin gamma subfamily B, 3)
- CLIP3 (CAP-Gly domain containing linker protein 3)
- DNER (delta/notch like EGF repeat containing)
- GRIK4 (glutamate ionotropic receptor kainate type subunit 4)
- NLGN2 (neuroligin 2)
- TUBB2B (tubulin beta 2B class IIb)

Gene list: LINC02044
